LEFTY1 (Homo sapiens): relations recorded in curated interaction databases

LEFTY1 interacts with LEFTY2 (IntAct/BioGRID) [PMID 28514442, 33961781]; MTOR (IntAct/BioGRID) [PMID 28514442, 33961781]; WTAP (BioGRID) [PMID 29489750].